Organism: Macaca mulatta
Source: Gene Ontology annotations
Aspect: cellular component
Evidence codes: IBA biological aspect of ancestor

Genes annotated directly (1):
- HACL2 (2-hydroxyacyl-CoA lyase 2): part of, IBA

GO term: acetolactate synthase complex
A dimeric (a large and a small chain) or tetrameric (two large and two small chains) enzyme complex. Catalyzes the formation of acetolactate from pyruvate.
Identifier: GO:0005948
Synonyms: acetohydroxyacid synthase complex
Parent terms: is a transferase complex; part of cytoplasm
